# negative regulation of autophagic cell death (GO:1904093)

Organism: Mus musculus
Source: miEAA, GO Annotations indirect mature

microRNAs (7):
mmu-miR-125b-5p, mmu-miR-149-5p, mmu-miR-29b-3p, mmu-miR-3105-5p, mmu-miR-335-3p, mmu-miR-34a-5p, mmu-miR-425-5p
